# Cd27

Organism: Mus musculus
Source: miEAA, NPInter precursor

microRNAs (2):
mmu-mir-27a mmu-mir-27b
